Organism: Mus musculus
Source: Alliance of Genome Resources disease annotations
Evidence codes: IEA electronic annotation

Associated genes (1):
- Nipal4 (NIPA-like domain containing 4): implicated via orthology, IEA based on NIPAL4 (Hsa)

Disease: autosomal recessive congenital ichthyosis 6
An autosomal recessive congenital ichthyosis characterized by generalized ichthyosis, hyperkeratosis, parakeratosis and moderate acanthosis that has material basis in homozygous or compound heterozygous mutation in the NIPAL4 gene on chromosome 5q33.
Identifier: DOID:0060715
Synonyms: ARCI6; autosomal recessive congenital ichthyosis, NIPAL4-related; ichthyosis, NIPAL4-related; NIPAL4-RELATED CONDITION; NIPAL4-RELATED DISORDERS
Parent terms: is a autosomal recessive congenital ichthyosis
